interleukin-13-mediated signaling pathway
Bos taurus, Gene Ontology annotations

The series of molecular signals initiated by interleukin-13 binding to its receptor on the surface of a target cell, and ending with the regulation of a downstream cellular process, e.g. transcription.

Identifier: GO:0035772
Synonyms: IL-13-mediated signaling pathway; interleukin-13-mediated signalling pathway
Parent terms: is a cytokine-mediated signaling pathway; part of cellular response to interleukin-13
Aspect: biological process
Evidence codes: IEA electronic annotation

Genes annotated directly (3):
- IL13 (interleukin 13): involved in, IEA
- IL13RA1 (interleukin 13 receptor subunit alpha 1): involved in, IEA
- STAT6 (signal transducer and activator of transcription 6): involved in, IEA
